Organism: Sus scrofa
Source: Gene Ontology annotations
Aspect: molecular function
Evidence codes: IBA biological aspect of ancestor; IEA electronic annotation

Genes annotated directly (5):
- GTF3C2: enables, IBA; IEA
- GTF3C3: enables, IBA; IEA
- BRF1: enables, IBA
- GTF3C1: enables, IBA; IEA
- GTF3C5: enables, IBA

Genes annotated directly: enables, IEA (4):
- GTF3C4
- GTF3C6
- SNAPC4 (small nuclear RNA activating complex polypeptide 4)
- SNAPC5 (small nuclear RNA activating complex polypeptide 5)

GO term: RNA polymerase III general transcription initiation factor activity
A general transcription initiation factor activity that contributes to transcription start site selection and transcription initiation of genes transcribed by RNA polymerase III. Factors required for RNA polymerase III transcription initiation include TFIIIA, TFIIIB and TFIIIC. RNA polymerase III transcribes genes encoding short RNAs, including tRNAs, 5S rRNA, U6 snRNA, the short ncRNA component of RNases P, the mitochondrial RNA processing (MRP) RNA, the signal recognition particle SRP RNA, and in higher eukaryotes a number of micro and other small RNAs, though there is some variability across species as to whether a given small noncoding RNA is transcribed by RNA polymerase II or RNA polymerase III.
Identifier: GO:0000995
Synonyms: RNA polymerase III general initiation factor activity
Parent terms: is a general transcription initiation factor activity
